Relations of Homo sapiens PZP in curated interaction databases, through Pathway Commons

PZP interacts with A2M (IntAct/BioGRID) [PMID 28514442, 33961781]; CCL18 (BioGRID) [PMID 33961781]; CFTR (IntAct/BioGRID) [PMID 26618866]; CPB2 (HPRD) [PMID 8662763]; DEFA6 (IntAct/BioGRID) [PMID 28514442, 33961781]; KLK3 (HPRD) [PMID 1702714]; MAPT (IntAct) [PMID 26402096]; MMP2 (BioGRID/HPRD) [PMID 9344465]; MMP9 (HPRD) [PMID 9344465]; TGFB1 (BioGRID/HPRD) [PMID 7513640]; TGFB2 (BioGRID/HPRD) [PMID 7513640]; TMEM248 (IntAct/BioGRID) [PMID 26496610]; TUBGCP4 (IntAct/BioGRID) [PMID 26496610]; VDAC2 (IntAct/BioGRID) [PMID 30021884]; ZFP36L2 (BioGRID) [PMID 29449217].